microRNA set: MFSD3
Species: Homo sapiens
Database: miEAA, NPInter mature

microRNAs (5):
- hsa-miR-199a-5p
- hsa-miR-199b-5p
- hsa-miR-3064-3p
- hsa-miR-493-5p
- hsa-miR-6504-3p
